Organism: Homo sapiens
Source: ChEA3, GTEx co-expression library
Content: the 300 genes whose expression follows the factor's most closely across GTEx samples

Co-expressed genes (300):
KIF5A, BRINP2, NRG3, CHN1, CTNNA2, FAM81A, TBR1, CABP1, MAPK10, MGAT5B, RAB6B, KCNV1, OLFM1, RIMS3, SCG3, MIR124-2HG, DPP10, MCF2L2, PRKAR1B, ZNF365, TMEM132D, HTR2A, FXYD7, RGS4, KCNC2,
VSTM2A-OT1, NRCAM, LINGO1, ATCAY, ADGRA1, KCNS1, PTPRD-DT, C11orf87, LMO4, FOXG1, CCK, COL26A1, MAP1A, CAMK2N1, AGBL4, SERPINI1, GABRA2, ARNT2, PNMA8B, NRSN1, GRIA3, DPF1, ASTN1, PTPRT, CBLN2,
LINC01234, SNPH, NRSN2, CACNG3, NRGN, ASPNAT, DLGAP2, CTNND2, GLRB, CAMK2A, PACSIN1, LHX2, HECW1, FAM171B, CREG2, FAM163B, ELAVL4, KCTD16, PHF24, GNB1, KIAA1549L, FAIM2, YWHAH, ABR, SYN1,
WSB2, SULT4A1, ELFN2, GABBR2, MAGI2, DLGAP1-AS4, NECAB1, ADGRB1, ATRNL1, BRSK1, RAB3A, LRRTM4, VSTM2A, KCNH3, ZDHHC22, TESPA1, PNMA2, ANKRD24, MPPED1, CHST1, EPHX4, BTBD8, CADM2, LRFN5, KIF1A,
FRMPD4, NALF1, R3HDM1, NCAN, TAGLN3, ADGRB2, IDS, RPH3A, NGRN, NELL1, GAP43, C2orf80, PPFIA2, CNTNAP2, BAALC, KIF3C, SNTG1, PPP2R2B, RANBP3L, SLC1A2, NLK, NR2E1, HSD11B1L, DLGAP1, RTN3,
NR2F1-AS1, CIT, BRD3OS, LRRC4C, FAM217B, RNF208, MORN4, C1orf216, LINC00507, MCHR2, SEPTIN3, ENC1, CHST10, LRFN2, CAMK1G, KBTBD11, SERP2, FMN2, TAFA2, SLITRK1, CDIP1, FAM120A2P, KCNJ4, GRM7, FAM168A,
CASKIN1, RNF11, AK5, CACNG7, KCNQ3, SMIM43, BRINP1, TMOD2, CSRNP3, NIM1K, CALM3, SEPTIN5, SLC35F1, NTRK2, LSAMP, OR14I1, LINC01122, GRIA2, GNG3, ACBD7, STOX1, CSPG5, PPP2R2C, SLC4A10, SGTB,
JPH3, PNMA6A, GABRA3, PFN2, CSMD1, LINC01361, PLPPR5, SYT1, SLC39A12, SLC6A1, SNCB, SNX32, TAFA1, GDAP1L1, KCNIP4, ARHGEF9, LINC01785, NCAM2, MOAP1, SCN1A, BTBD9, ARF3, CEND1, KIAA0319, TSPAN7,
LINC01007, ABHD8, EIF4E1B, HHIPL1, STOML1, STMN3, SLC6A17, CHRM1, GRIN1, MAP3K10, DCLK2, PHYHIPL, MAP2, NAP1L2, VSNL1, IQSEC1, BHLHA9, FBXO41, OLFM3, BMERB1, PNMA3, CPE, NPM2, CA11, OSTM1-AS1,
ITPKA, SLC1A3, NCS1, SYT13, CDK5R1, C2CD4C, SYN2, KCNAB2, LINC02043, GABRG2, HAPLN4, LRRC4B, CDK14, RIMS4, ARL6IP1, SCAMP5, SYT11, NCALD, ATL1, CEP15, TMEM132B, SFXN5, DLG2, RASL10A, MAGEE1,
CTXN2, NELL2, RUNDC3A, LRRTM2, FBXL2, KCNIP3, PCDH9, SMIM10L2B, SPRYD3, RAP2A, WDR7, DCX, STK32C, GNAO1, CLEC2L, CHRNB2, CPLX1, SOHLH1, MEGF8, DDAH1, RTP1, BEX5, GABRG1, PALM, GPM6A,
SYP, RIMKLA, NANOS3, TSPOAP1, AJAP1, CDK5R2, GABRB1, ATP6V1H, CDH9, PNMA8A, STX1A, GPR45, ATP6V1C1, PIN1, ERC2, VAMP2, GRIN2A, FAM107A, NYAP1, TPPP, CNRIP1, CNTNAP5, EPB41L1, ARL3, RIMS2

Transcription factor: RORB (RAR related orphan receptor B)
